Parkinson disease 9
Homo sapiens, Enrichr library Rare Diseases AutoRIF Gene Lists

Set type: genes associated with a disease
Resource: https://amp.pharm.mssm.edu/geneshot/

Genes (41):
ATP13A2, FA2H, PARK7, REN, BST1, MOK, NUCLEOLIN, PLA2G6, LYST, LRRK2, AGA, HIF1A, PAX6, ATP1A3, SPG11, C19orf12, LAMP2, COASY, INA, ATP7A, FMR1, ATP1B4, PANK2, KY, VCP,
SNCA, ATP1A2, PINK1, GBA1, EGFR, ATP13A5, PIKFYVE, PTEN, EGLN1, ATP7B, CD2, FBXO7, ATXN3, ATP13A1, GPI, PRKN
